# OAW28 OVARY

Organism: Homo sapiens
Source: Enrichr library Cancer Cell Line Encyclopedia
Set type: genes highly expressed in a cancer cell line relative to other lines
Resource: https://portals.broadinstitute.org/ccle/home

Genes (171):
ABCD4, ACKR2, ADAMTS15, ADAMTS18, AEBP2, AKAP6, AQP5, ASXL1, ATP6V1B1, AVPR2, BASP1-AS1, BBOX1, BOC, C6orf118, CALY, CCL28, CDH18, CDH6, CDKL5, CERS4, CHST6, CILP, CLDN10, CLDN6, CLEC2L,
CLIC6, COL26A1, COMMD2, CPAMD8, CPEB3, CPM, CSPG5, CTNNA2, CYP1A2, CYP2W1, CYP4X1, DERA, DIRAS2, DKK2, DMRT3, DPEP3, DRC10, DSPP, DYRK2, ECRG4, EDA, EFNA2, EMX2, EMX2OS, ENPP7,
ERP27, ETFBKMT, FAM238C, FBN3, FBXW2, FGF18, FILIP1, FNDC7, GARIN4, GGPS1, GK5, GLIS3-AS1, GPR20, H1-1, HIF3A, IQCN, KAT6A, KCTD1, KHDRBS2, KLHL1, KLHL14, LINC00458, LINC00472, LMO3, LOC100129098,
LOC100133461, LOC100306951, LOC100505659, LOC100506271, LOC100506368, LOC100506418, LOC100506553, LOC100506795, LOC100506851, LOC100507146, LOC100507493, LOC100507630, LOC127841, LOC151121, LOC400236, LOC404266, LOC643037, LOC645431, LPP-AS2, LRP1B, LRRC4C, LRRN2, LZTS3, MAGEA11, MAP1LC3C,
MEOX1, MORN3, MUC15, MYADML2, NECAB3, NEXMIF, NLRP7, NMUR1, NOTCH3, NPAS3, NSUN7, ODAD3, OSBP2, PCDHB7, PDCL, PDZD2, PF4V1, PHF2P1, PHYHD1, POFUT1, PP14571, PPP1R3F, PPP4R3C, PPP6C, PRB1,
PRIMA1, PTGR2, PXMP4, PYY2, RAB11FIP4, RALGPS1, RBMY3AP, RERG, SCARA3, SERTM1, SFTPD, SLC2A12, SLC34A2, SLC35D1, SLC6A12, SLC8A1, SMC1B, SOX17, SP8, SPAG8, SPMIP8, SPON1, ST6GAL2, STRAP, STX19,
TAC1, TAC3, TAC4, TASOR2, TCAM1P, TCN2, TEX101, TMTC1, TNNC1, TNNI3, TNXB, TRIM17, TRPM8, USP51, VRTN, VTCN1, WBP2NL, ZBTB3, ZBTB34, ZFHX4, ZNF423
